ventricular cardiac muscle tissue morphogenesis
Homo sapiens, Harmonizome dataset GO Biological Process Annotations 2023

The process in which the anatomical structures of cardiac ventricle muscle is generated and organized. (Gene Ontology, GO_0055010)

Link: http://amigo.geneontology.org/amigo/term/GO_0055010
Set type: biological process
Association: gene-biological process associations from curated gene annotations
Measurement: association by literature curation

Genes (34):
- SMAD7 (SMAD family member 7)
- TPM1 (tropomyosin 1)
- BMP10 (bone morphogenetic protein 10)
- NOG (noggin)
- ISL1 (ISL LIM homeobox 1)
- TNNC1 (troponin C1, slow skeletal and cardiac type)
- MYBPC3 (myosin binding protein C3)
- TNNT2 (troponin T2, cardiac type)
- RBPJ (recombination signal binding protein for immunoglobulin kappa J region)
- LRP2 (LDL receptor related protein 2)
- MYH6 (myosin heavy chain 6)
- TGFBR1 (transforming growth factor beta receptor 1)
- HAND1 (heart and neural crest derivatives expressed 1)
- ZFPM2 (zinc finger protein, FOG family member 2)
- DLL4 (delta like canonical Notch ligand 4)
- MYL2 (myosin light chain 2)
- TGFBR3 (transforming growth factor beta receptor 3)
- ENG (endoglin)
- NRG1 (neuregulin 1)
- DSP (desmoplakin)
- MYL3 (myosin light chain 3)
- TGFB2 (transforming growth factor beta 2)
- BMPR1A (bone morphogenetic protein receptor type 1A)
- TGFB1 (transforming growth factor beta 1)
- SMAD4 (SMAD family member 4)
- FGFR2 (fibroblast growth factor receptor 2)
- FKBP1A (FKBP prolyl isomerase 1A)
- TNNI3 (troponin I3, cardiac type)
- MYH7 (myosin heavy chain 7)
- NOTCH1 (notch receptor 1)
- PROX1 (prospero homeobox 1)
- RYR2 (ryanodine receptor 2)
- NKX2-5 (NK2 homeobox 5)
- PKP2 (plakophilin 2)
